microRNA set: mitochondrial depolarization
Species: Homo sapiens
Database: miEAA, miRPathDB GO Biological process mature

microRNAs (8):
- hsa-miR-429
- hsa-miR-135a-5p
- hsa-miR-708-5p
- hsa-miR-433-5p
- hsa-miR-200c-3p
- hsa-miR-205-5p
- hsa-miR-200b-3p
- hsa-miR-33b-5p
